MAPK6 (mitogen-activated protein kinase 6)
Homo sapiens, KEA3, Cheng.PPI library

Content: binding partners compiled by Cheng and colleagues

Interacting proteins (154):
CSE1L, HNRNPA0, RBL1, COPS6, KRT17, URB1, PHGDH, ZNF133, ZNF775, CFAP298, ARPC3, MON1A, MOK, MGAT1, GORASP1, OSTF1, GLRX3, CLCN7, CA1, WDR26, JUNB, PSAT1, UBE2L3, APOA1, VPS26C,
PPP1R7, SNAPC4, MDK, FXYD3, RAB31, METTL2A, RGS19, RANBP9, IDH3B, CYRIB, ELAVL1, ITSN1, NAXE, ATP5PF, WWC1, NOL4, MAP3K7, STX7, SPRR2D, PRKAB1, PDLIM1, PDCD6IP, EPB41, PIH1D1, HSP90AB1,
ACTR1B, APBA2, EMD, HDAC11, ITGB3BP, SHC1, MYBL2, MBOAT7, CNTN1, PLEKHM1, NECTIN2, SMS, XPO1, WFS1, DST, MYOZ3, PLK1, CERS1, ZNF205, SLC20A1, PRKCB, DPPA4, EIF4A1, SPG7, MAP3K12,
EPHX1, DGKZ, SLC41A3, GATA1, NRXN2, TTK, CNTRL, DDOST, DNAJC28, PRKAR1A, ZNF671, UBA52, BBS10, TDP2, ELOF1, PSIP1, NAT9, LPXN, DBN1, ANK3, MBIP, FBXL16, GALNT7, KDSR, ZNF579,
PTPMT1, NPHS1, HSPD1, UBE3A, ZNF600, CFL1, MAPKAPK5, DCTN2, MIPEP, PRPF38A, RARA, CCND3, EGLN3, SNW1, RRP7A, DDR1, TPI1, EIF3C, NUDT5, SRSF5, HACL1, RPL10, MASP1, HAUS2, EDF1,
TUBA1A, ZNF331, CDH13, RACK1, RAB2A, HSP90B1, METTL17, PPP2R1A, EEF1A2, ARHGDIA, PCLAF, NOD2, CALR, CYTH2, SERPINA4, ATG9A, EIF1, PHACTR3, BARX1, CCT3, MCM3, NEURL4, RAP1GAP, PLSCR1, DYNC2I2,
PPBP, EEF1D, NDUFS6, SPTAN1
